Gene list: THERAPEUTIC CYTOKINE
Species: Homo sapiens
Database: Harmonizome dataset DGIdb Drug Targets 2026
Link: https://dgidb.org/results?searchType=drug&searchTerms=THERAPEUTIC CYTOKINE
Set type: drug
Association: protein-drug associations by data aggregation and curation
Measurement: association by data aggregation

Genes (26):
- DEFA4 (defensin alpha 4)
- IRF1 (interferon regulatory factor 1)
- JUNB (JunB proto-oncogene, AP-1 transcription factor subunit)
- CCL8 (C-C motif chemokine ligand 8)
- SLPI (secretory leukocyte peptidase inhibitor)
- SLC2A3 (solute carrier family 2 member 3)
- MATK (megakaryocyte-associated tyrosine kinase)
- TGFBR3 (transforming growth factor beta receptor 3)
- FGR (FGR proto-oncogene, Src family tyrosine kinase)
- WT1 (WT1 transcription factor)
- NOP2 (NOP2 nucleolar protein)
- LTB4R (leukotriene B4 receptor)
- NTF3 (neurotrophin 3)
- APOE (apolipoprotein E)
- VHL (von Hippel-Lindau tumor suppressor)
- MGMT (O-6-methylguanine-DNA methyltransferase)
- FAS (Fas cell surface death receptor)
- CCR3 (C-C motif chemokine receptor 3)
- OXTR (oxytocin receptor)
- ABCC1 (ATP binding cassette subfamily C member 1 (ABCC1 blood group))
- TACR1 (tachykinin receptor 1)
- CXCL8 (C-X-C motif chemokine ligand 8)
- NTRK1 (neurotrophic receptor tyrosine kinase 1)
- BDNF (brain derived neurotrophic factor)
- CYP1A2 (cytochrome P450 family 1 subfamily A member 2)
- NFE2L2 (NFE2 like bZIP transcription factor 2)
